Organism: Mus musculus
Source: miEAA, miRWalk GO mature

microRNAs (12):
mmu-miR-143-3p mmu-miR-145a-5p mmu-miR-149-5p mmu-miR-181a-5p mmu-miR-19b-3p mmu-miR-221-3p mmu-miR-26a-5p mmu-miR-29a-3p mmu-miR-301b-3p mmu-miR-30e-5p mmu-miR-7b-5p mmu-miR-9-5p

microRNA set: GO0071889 14 3 3 protein binding
